Therapeutic Target Database, literature-reported target

Drugs by highest clinical status
Investigative: SF-11 (activator); SF-21 (activator); SN-1 (activator); SN-2 (activator)

Function: Nonselective ligand-gated cation channel probably playing a role in the regulation of membrane trafficking events. Acts as Ca(2+)-permeable cation channel with inwardly rectifying activity. Mediates release of Ca(2+) from endosomes to the cytoplasm, contributes to endosomal acidification and is involved in the regulation of membrane trafficking and fusion in the endosomal pathway. Does not seem to act as mechanosensory transduction channel in inner ear sensory hair cells. Proposed to play a critical role at the cochlear stereocilia ankle-link region during hair-bundle growth (By similarity). Involved in the regulation of autophagy. Through association with GABARAPL2 may be involved in autophagosome formation possibly providing Ca(2+) for the fusion process (By similarity). Through a possible and probably tissue-specific heteromerization with MCOLN1 may be at least in part involved in many lysosome-dependent cellular events. Possible heteromeric ion channel assemblies with TRPV5 show pharmacological similarity with TRPML3.
Synonyms: Transient receptor potential channel mucolipin 3; TRPML3
Gene: MCOLN3
Target: Mucolipin-3 (TRPML3)
